HOXD13 (homeobox D13)
Homo sapiens, ChEA3, ARCHS4 co-expression library

Content: the 300 genes whose expression follows the factor's most closely across public RNA-seq samples

Co-expressed genes (300):
ZNF703, FOXC1, IRS4, AMOT, ZNF503, HOXD10, HOXD11, CDC25A, MAZ, HOXA11, RPS2, CSNK1E, ZNF768, PARP1, RNF40, HOXC4, EEF2, HOXB9, CDT1, SSRP1, RPS4X, DHFR, BCOR, SMC1A, TOMM20,
SERBP1, RRP1B, NUP205, UBE2M, HMX1, RAC3, MYBBP1A, RCC1, PRPF8, CDKN2A, LMNB2, ZNF598, GTF3C1, ISL2, EXO1, RPL4, ATAD3A, SENP3, TCOF1, SPEN, KLHL15, HES4, HOXA10, PES1, ALYREF,
TICRR, MYBL2, ZNF282, HNRNPL, MDC1, MTA1, KDM5C, SRCAP, PKN3, SETD1A, CAD, POLE, RPS2P5, HASPIN, HOXD9, HNRNPAB, HCFC1, PRRC2A, RPS8, NT5C3B, SF3B3, U2AF2, ATF4, UBE2S, C1QBP,
FBXL19, ESPL1, HOXB6, SAMD11, TRAP1, HOXA5, ILF3, CHAF1A, IGF2BP1, KIF7, PIP5K1A, IRAK1, RPS17, CDK16, PRPS1, NT5DC2, PRPF19, HNRNPUL1, NUP133, SF3A1, LOC102724560, INCENP, MNX1, ENTR1, ANP32A,
UBA1, CCT3, NAA10, SMG5, E2F1, PRDM13, ICMT, KPNB1, UBA2, TBX1, URB2, ENTREP3, HEY1, CCT7, YBX1, EIF5A, DAZAP1, NCAPD3, MRPL12, DUS1L, RANGAP1, DHX30, TTLL12, DDX11, EEF1G,
RPL7A, NOC2L, HOXA13, AK2, FKBP4, CHERP, PA2G4, WDR5, MCM4, KHSRP, IRF2BP1, NONO, TRIM28, FANCI, PGAM5, LRRC59, MTHFD1, SCML1, RCC2, HNRNPU, MZT1, GLO1, PLS3, FOXRED2, FOXM1,
BRD2, UGT3A2, RPL29, HOXC11, DHX37, CBX2, THOP1, PRC1, NCAPD2, IPO4, SF3A2, SNRPA, PRKDC, DEPDC1, MCM7, NCAPG2, DARS2, NOP14, UBQLN4, LMNB1, RNF187, EMD, CCT4, DDX54, POLD1,
MRPL37, PPP1R8, ZNF664, INO80E, PELP1, RPS10, SLC25A10, RPL36A, SIGMAR1, RANBP1, EIF4G1, PPP5C, SRM, RPSA, HUWE1, H2AX, KDELR1, GCN1, CARM1, NUP153, MBD3, SLC7A1, PHB1, ZMYND19, NPM3,
IPO5, PTPRU, HDAC1, HEATR1, IQGAP3, UBE3C, ADRA1D, NUP188, RPRD1A, RPL27, PHB2, POM121, RPL39, SNRPB, RAVER1, RPL8, ZNF777, NPAS1, TRRAP, GOLGA2P7, WDR77, DHX9, GEMIN4, PRRC2B, MCM3,
VARS1, FBRSL1, MTA2, HDGF, KRT8P51, PRCC, CHCHD10, SRRT, XRCC3, HOXA9, PFAS, DDX21, RPS15, STRN4, HOXD12, NOLC1, UBAP2L, SMO, YARS1, ST6GALNAC2P1, PHGDH, ALX4, CDCA5, RBBP7, SRSF1,
PRMT5, TAOK2, TFDP1, NCR3LG1, FBL, ZNF512B, CTPS1, NME2, ZNF629, GTF3C4, NSD1, AHCY, ZNF711, RPL7L1, RPL18, MCM10, DTL, GANAB, BTF3, MTCYBP10, LRP3, STIP1, PWP2, MRPS2, RNPS1,
NELFB, SIX1, MIEF1, CLUH, SRSF9, CKAP5, LARP1, NEMP1, PLK1, KCTD15, AP3D1, TMEM201, DVL2, SAE1, DLX4, YWHAE, PDCD11, NKX2-4, HOXA6, BOP1, TELO2, RECQL4, RACGAP1, TAF5L, NCLN
